# T Follicular Helper Cell, spleen

Organism: Homo sapiens
Source: Human Reference Atlas ASCT+B tables
Organ: spleen
References: https://doi.org/10.1182/blood-2014-03-563445; https://doi.org/10.1186/s13059-019-1906-x

Gene markers (3):
- PDCD1+
- ICOS+
- CXCR5+

Protein markers (6):
CD3+, CD4+, CD69+, CXCR5+, ICOS+, PD-1+

Located in: Germinal Center
